Compounds and their targets, DGIdb
Organism: Homo sapiens

CCG-63808: POLH (DTC); RGS4 (inhibitor; GuideToPharmacology)
IRSOGLADINE MALEATE: POLI (DTC)
MUCRONULATOL(+/-): POLI (DTC)
HYDROXYSTILBAMIDINE: POLI (DTC)
GNF-PF-3145: POLI (DTC)
DL-CATECHIN TRIHYDRATE: POLI (DTC); EHMT2 (DTC)
TCMDC-125180: POLI (DTC); GLP1R (DTC); POLB (DTC)
SELEGILINE HYDROCHLORIDE: POLI (DTC); MAOB (inhibitor; ChEMBL)
INDIUM CHLORIDE: POLI (DTC); NFE2L2 (DTC); TDP1 (DTC)
NSC-22225: POLI (DTC); POLK (DTC)
NSC-121858: POLI (DTC); SUMO1 (DTC)
SJ000244629: POLI (DTC); USP1 (DTC); APAF1 (DTC)
CHALCONE: POLI (DTC); VDR (DTC); IDH1 (DTC)
MAREIN: POLK (DTC)
CARBOFENOTION: POLK (DTC)
FLAVANOMAREIN: POLK (DTC)
PINOPHILIN A: POLK (DTC)
3,4,5-TRIHYDROXY-BENZOIC ACID PHENETHYL ESTER: POLK (DTC); FEN1 (DTC)
PROFLAVINE: POLK (DTC); HTT (DTC); EHMT2 (DTC)
ERUCIC ACID: POLK (DTC); KAT2A (DTC)
PENICILLIOL B: POLK (DTC); POLH (DTC)
CHARTREUSIN: POLK (DTC); POLI (DTC); FEN1 (DTC)
QUERCITRIN: POLK (DTC); POLI (DTC); P4HB (DTC)
MANUMYCIN A: POLK (DTC); VDR (DTC)
RP-6685: POLQ (inhibitor; GuideToPharmacology)
ART812: POLQ (inhibitor; GuideToPharmacology)
ART558: POLQ (inhibitor; GuideToPharmacology)
GS-461203: POLR2A (DTC)
3'-DCTP: POLR2A (DTC)
TAS-106: POLR3A (inhibitor; ChEMBL); POLR2A (inhibitor; ChEMBL); POLR1A (inhibitor; ChEMBL)
GEMCITABINE TRIPHOSPHATE: POLRMT (DTC)
INTERMEDINE: POMC (PharmGKB)
WNT-974: PORCN (inhibitor; ChEMBL, GuideToPharmacology, TTD)
GNF-1331: PORCN (inhibitor; GuideToPharmacology)
WNT-C59: PORCN (inhibitor; GuideToPharmacology)
GNF-6231: PORCN (inhibitor; GuideToPharmacology)
ETC-1922159: PORCN (inhibitor; GuideToPharmacology, TTD)
GUANIDINIUM CATION: PPA1 (NCI)
BMS-687453: PPARA (DTC)
4-PHENOXY-BENZOIC ACID: PPARA (DTC)
